ST8SIA5 (Homo sapiens): relations recorded in MSigDB transcription factor motif sets

ST8SIA5 has its expression controlled by ATF4; ESRRA; JUN; MAZ; SF1.